Organism: Homo sapiens
Source: Rat Genome Database disease ontology annotations
Evidence codes: IAGP association of genotype and phenotype

Genes annotated directly (1):
- COMT (catechol-O-methyltransferase): sexual dimorphism, IAGP PMID:11204347

Disease: intermittent explosive disorder
An impulse control disorder that involves the episodic inability to control violent impulses with a disproportionate degree of aggressiveness.
Identifier: DOID:12401
Synonyms: explosive personality disorder
Parent terms: is a impulse control disorder
